# RNA ligase (ATP) activity

Organism: Aspergillus nidulans FGSC A4
Source: Gene Ontology annotations
Aspect: molecular function
Evidence codes: IBA biological aspect of ancestor; IEA electronic annotation

Catalysis of the reaction: ATP + (ribonucleotide)n-3'-hydroxyl + 5'-phospho-(ribonucleotide)m = (ribonucleotide)n+m + AMP + diphosphate.

Genes annotated directly (1):
- ANIA_01296 (tRNA ligase): enables, IBA; IEA

Identifier: GO:0003972
Parent terms: is a RNA ligase activity
